Organism: Rattus norvegicus
Source: Gene Ontology annotations
Aspect: cellular component
Evidence codes: IEA electronic annotation; ISO sequence orthology; ISS sequence or structural similarity

Genes annotated directly (3):
- Prkn: part of, ISS; IEA; ISO
- Cul1 (cullin 1): part of, IEA; ISO
- Fbxw7 (F-box and WD repeat domain containing 7): part of, IEA; ISO

GO term: Parkin-FBXW7-Cul1 ubiquitin ligase complex
A ubiquitin ligase complex containing Parkin (PARK2), the F-box protein FBXW7 (also called SEL-10) and a cullin from the Cul1 subfamily; substrate specificity is conferred by the F-box protein.
Identifier: GO:1990452
Synonyms: Park2-FBXW7-Cul1 complex; Parkin-FBXW7-Cul1 protein complex; Parkin/Cul1/F-box protein complex; PRKN-FBXW7-Cul1 complex
Parent terms: is a ubiquitin ligase complex
